# ABHD14A-ACY1

Organism: Homo sapiens
Source: miEAA, miRTarBase mature

microRNAs (21):
hsa-miR-6728-5p, hsa-miR-1915-3p, hsa-miR-4323, hsa-miR-6079, hsa-miR-4688, hsa-miR-4425, hsa-miR-92a-1-5p, hsa-miR-1271-5p, hsa-miR-96-5p, hsa-miR-6513-5p, hsa-miR-3189-3p, hsa-miR-5089-5p, hsa-miR-6743-5p, hsa-miR-450b-3p, hsa-miR-769-3p, hsa-miR-6764-5p, hsa-miR-212-5p, hsa-miR-5187-5p, hsa-miR-671-5p, hsa-miR-183-5p, hsa-miR-6828-5p
